Organism: Homo sapiens
Source: Orphanet rare diseases and associated genes

Associated genes (1):
- LONP1 (lon peptidase 1, mitochondrial): disease-causing germline mutation(s), PMID:25574826

Disease: CODAS syndrome
A rare multiple congenital anomalies/dysmorphic syndrome characterized by the co-occurrence of Cerebral, Ocular, Dental, Auricular and Skeletal anomalies (acronym CODAS). CODAS syndrome was first reported and named in 1991. As more patients were described, the phenotype was found to be highly variable; patients do not always present with all the aforementioned features.
Identifier: ORPHA:1458
Parent terms: is a Spondyloepiphyseal dysplasia and spondyloepimetaphyseal dysplasia; is a Multiple congenital anomalies/dysmorphic syndrome-intellectual disability; is a Multiple congenital anomalies/dysmorphic syndrome without intellectual disability; is a Genetic multiple congenital anomalies/dysmorphic syndrome-intellectual disability; is a Syndromic genetic cataract; is a Genetic multiple congenital anomalies/dysmorphic syndrome without intellectual disability; is a Syndromic cataract
